Gene set: PMC10758965__F5
Species: Homo sapiens
Database: Harmonizome dataset PFOCR Pathway Figure Associations 2024
Description: Regulatory mechanisms of one-carbon metabolism enzymes (Pathway Figure Optical Character Recognition, )
Study: PMC10758965
Link: https://pfocr.wikipathways.org/figures/PMC10758965__F5.html
Set type: pathway
Association: protein-pathway associations extracted from figures in published literature
Measurement: association by literature curation

Genes (15):
- SHMT2 (serine hydroxymethyltransferase 2)
- PPAT (phosphoribosyl pyrophosphate amidotransferase)
- GART (phosphoribosylglycinamide formyltransferase, phosphoribosylglycinamide synthetase, phosphoribosylaminoimidazole synthetase)
- PCNA (proliferating cell nuclear antigen)
- PRPS1 (phosphoribosyl pyrophosphate synthetase 1)
- MTHFD1L (methylenetetrahydrofolate dehydrogenase (NADP+ dependent) 1 like)
- ATIC (5-aminoimidazole-4-carboxamide ribonucleotide formyltransferase/IMP cyclohydrolase)
- TYMS (thymidylate synthetase)
- SHMT1 (serine hydroxymethyltransferase 1)
- PAICS (phosphoribosylaminoimidazole carboxylase and phosphoribosylaminoimidazolesuccinocarboxamide synthase)
- MTHFD2L (methylenetetrahydrofolate dehydrogenase (NADP+ dependent) 2 like)
- ADSL (adenylosuccinate lyase)
- DHFR (dihydrofolate reductase)
- MTHFD1 (methylenetetrahydrofolate dehydrogenase, cyclohydrolase and formyltetrahydrofolate synthetase 1)
- MTHFS (methenyltetrahydrofolate synthetase)
